# calcium activated phosphatidylserine scrambling

Organism: Homo sapiens
Source: Gene Ontology annotations
Aspect: biological process
Evidence codes: IBA biological aspect of ancestor; IDA direct assay

The movement of a population of phosphatidylserine molecules from one leaflet of the plasma membrane bilayer to the opposite leaflet as a result of a calcium stimulus.

Genes annotated directly (3):
- ANO6 (anoctamin 6): involved in, IBA
- ANO9 (anoctamin 9): involved in, IBA
- PLSCR4 (phospholipid scramblase 4): involved in, IDA PMID:23089641

Identifier: GO:0061589
Parent terms: is a calcium activated phospholipid scrambling
